Polycyclic Hydrocarbons, Aromatic
Homo sapiens, Harmonizome dataset CTD Gene-Chemical Interactions

Link: http://ctdbase.org/detail.go?type=chem&acc=D011084
Set type: chemical
Association: gene-chemical associations by manual literature curation
Measurement: association by literature curation

Genes (34):
- XRCC1 (X-ray repair cross complementing 1)
- AHR (aryl hydrocarbon receptor)
- CXCL1 (C-X-C motif chemokine ligand 1)
- NOS3 (nitric oxide synthase 3)
- GSTP1 (glutathione S-transferase pi 1)
- EPHX1 (epoxide hydrolase 1)
- CCL2 (C-C motif chemokine ligand 2)
- IL13 (interleukin 13)
- GJA1 (gap junction protein alpha 1)
- AR (androgen receptor)
- IL6 (interleukin 6)
- CCL3 (C-C motif chemokine ligand 3)
- SULT1A1 (sulfotransferase family 1A member 1)
- MAP2K4 (mitogen-activated protein kinase kinase 4)
- NAT2 (N-acetyltransferase 2)
- TNF (tumor necrosis factor)
- GSTT1 (glutathione S-transferase theta 1)
- CYP1A2 (cytochrome P450 family 1 subfamily A member 2)
- ATF2 (activating transcription factor 2)
- ZAP70 (zeta chain of T cell receptor associated protein kinase 70)
- PPARG (peroxisome proliferator activated receptor gamma)
- GSTM1 (glutathione S-transferase mu 1)
- NAT1 (N-acetyltransferase 1)
- IL5 (interleukin 5)
- NQO1 (NAD(P)H quinone dehydrogenase 1)
- GSTM3 (glutathione S-transferase mu 3)
- PON1 (paraoxonase 1)
- FYN (FYN proto-oncogene, Src family tyrosine kinase)
- CYP1A1 (cytochrome P450 family 1 subfamily A member 1)
- PLA2G4C (phospholipase A2 group IVC)
- UGT2A1 (UDP glucuronosyltransferase family 2 member A1 complex locus)
- JUN (Jun proto-oncogene, AP-1 transcription factor subunit)
- ATM (ATM serine/threonine kinase)
- CYP1B1 (cytochrome P450 family 1 subfamily B member 1)
